# type 3 metabotropic glutamate receptor binding

Organism: Mus musculus
Source: Gene Ontology annotations
Aspect: molecular function
Evidence codes: IEA electronic annotation; ISO sequence orthology

Binding to a type 3 metabotropic glutamate receptor.

Genes annotated directly (5):
- Calm1 (calmodulin 1): enables, ISO; IEA
- Calm2 (calmodulin 2): enables, ISO; IEA
- Nherf1 (NHERF family PDZ scaffold protein 1): enables, IEA; ISO
- Calm3 (calmodulin 3): enables, ISO; IEA
- Cabp1 (calcium binding protein 1): enables, ISO

Identifier: GO:0031800
Parent terms: is a G protein-coupled glutamate receptor binding
